Organism: Mus musculus
Source: miEAA, miRWalk GO mature

microRNAs (20):
- mmu-let-7b-5p
- mmu-let-7d-5p
- mmu-miR-124-3p
- mmu-miR-136-5p
- mmu-miR-15a-5p
- mmu-miR-181a-5p
- mmu-miR-190a-5p
- mmu-miR-206-3p
- mmu-miR-223-3p
- mmu-miR-301b-3p
- mmu-miR-30a-5p
- mmu-miR-30d-5p
- mmu-miR-34b-5p
- mmu-miR-362-5p
- mmu-miR-381-3p
- mmu-miR-495-3p
- mmu-miR-541-5p
- mmu-miR-758-3p
- mmu-miR-7b-5p
- mmu-miR-9-5p

microRNA set: GO0042596 fear response
